# pyrimidine ribonucleotide binding

Organism: Mus musculus
Source: Gene Ontology annotations
Aspect: molecular function
Evidence codes: ISO sequence orthology

Binding to a pyrimidine ribonucleotide, any compound consisting of a pyrimidine ribonucleoside that is esterified with (ortho)phosphate or an oligophosphate at any hydroxyl group on the ribose moiety.

Genes annotated directly (1):
- Ugp2 (UDP-glucose pyrophosphorylase 2): enables, ISO

Further genes annotated to more specific terms (4):
Hsp90aa1, Cad, Mtpap, Hsp90ab1

Identifier: GO:0032557
Parent terms: is a pyrimidine nucleotide binding; is a ribonucleotide binding
Child terms with annotated genes: UTP binding (4); CTP binding (2)
